biotin import across plasma membrane
Aspergillus nidulans FGSC A4, Gene Ontology annotations

The directed movement of biotin from outside of a cell, across the plasma membrane and into the cytosol.

Identifier: GO:1905135
Synonyms: biotin import into cell
Parent terms: is a biotin transport; is a vitamin transmembrane transport; is a import across plasma membrane; is a carboxylic acid transmembrane transport
Aspect: biological process
Evidence codes: IBA biological aspect of ancestor

Genes annotated directly (1):
- ANIA_04150 (putative MFS transporter): involved in, IBA
